# PD214083

Organism: Homo sapiens
Source: Probes & Drugs

Targets (4):
- HTR2A (5-hydroxytryptamine receptor 2A): cellular pActivity 6.58
- HTR2B (5-hydroxytryptamine receptor 2B): cellular pActivity 6.39
- HTR2C (5-hydroxytryptamine receptor 2C): cellular pActivity 7.39
- KCNH2 (potassium voltage-gated channel subfamily H member 2): cellular pActivity 5.85
